Gene list: 15548366-Table2
Species: Homo sapiens
Database: Harmonizome dataset GeneSigDB Published Gene Signatures
Study: PMID:15548366
Link: http://genesigdb.org/genesigdb/signaturedetail.jsp?signatureId=15548366-Table2
Set type: PubMedID
Association: gene-PubMedID associations by PubMedID of publication reporting gene signature
Measurement: association by data aggregation

Genes (49):
ARHGEF1, ATF3, BUB1, CCNA2, CCNB1, CCNB2, CCND1, CCNE1, CDC20, CDC25C, CDK1, CKS1B, CLK4, EGFR, ELK4, ETV1, ETV4, FOSL1, FOXC2, FOXM1, GADD45B, JUN, MAD2L1, MAP4K4, MAPK10,
MGP, MKNK1, MYBBP1A, NFKB1, NFKBIE, NMI, PIK3C2A, PIK3CA, PLK1, RAC3, RACGAP1, RAD51, RAD9A, RANBP1, RASGRP1, RASSF1, RHOG, RHOH, RHOJ, RIN2, RUNDC3A, SHD, SKAP2, SLA
